Organism: Homo sapiens
Source: miEAA, GO Annotations indirect mature

microRNAs (55):
hsa-miR-1273h-5p, hsa-miR-149-3p, hsa-miR-152-5p, hsa-miR-182-3p, hsa-miR-204-3p, hsa-miR-218-2-3p, hsa-miR-24-3p, hsa-miR-25-5p, hsa-miR-30b-3p, hsa-miR-3160-3p, hsa-miR-3192-5p, hsa-miR-326, hsa-miR-330-5p, hsa-miR-3662, hsa-miR-3689a-3p, hsa-miR-3689b-3p, hsa-miR-3689c, hsa-miR-377-5p, hsa-miR-383-3p, hsa-miR-4284, hsa-miR-4314, hsa-miR-4455, hsa-miR-4487, hsa-miR-4537, hsa-miR-455-3p,
hsa-miR-4646-5p, hsa-miR-4668-5p, hsa-miR-4728-5p, hsa-miR-4747-5p, hsa-miR-4793-3p, hsa-miR-490-3p, hsa-miR-514a-5p, hsa-miR-5186, hsa-miR-5196-5p, hsa-miR-550b-2-5p, hsa-miR-558, hsa-miR-597-3p, hsa-miR-6086, hsa-miR-619-5p, hsa-miR-6499-3p, hsa-miR-6506-5p, hsa-miR-6516-5p, hsa-miR-658, hsa-miR-6743-3p, hsa-miR-6779-5p, hsa-miR-6780a-5p, hsa-miR-6785-5p, hsa-miR-6799-5p, hsa-miR-6804-5p, hsa-miR-6883-5p,
hsa-miR-7-5p, hsa-miR-7106-5p, hsa-miR-7703, hsa-miR-7851-3p, hsa-miR-8069

microRNA set: URM1 activating enzyme activity (GO:0042292)
